# DNA polymerase V complex

Organism: Arabidopsis thaliana
Source: Gene Ontology annotations
Aspect: cellular component
Evidence codes: IBA biological aspect of ancestor

A DNA polymerase complex that contains two UmuD' and one UmuC subunits, and acts in translesion DNA synthesis.

Genes annotated directly: part of, IBA (4):
- RECA1 (recA DNA recombination family protein)
- AT3G32920 (P-loop containing nucleoside triphosphate hydrolases superfamily protein)
- RECA3 (RECA homolog 3)
- RECA2 (recA DNA recombination family protein)

Identifier: GO:0009355
Parent terms: is a DNA polymerase complex
